Organism: Homo sapiens
Source: Enrichr library GeneSigDB
Set type: gene signatures transcribed from tables of published papers
Resource: https://pubmed.ncbi.nlm.nih.gov/22110038/

Genes (22):
ALOX5 BCL2 BCL6 BIN2 CD200 CD37 CD38 CD5 CTLA4 DGKA EVI2B FCGR2B FGR IL10RA IL2RA MYBL1 NLRP1 PRKCB RGS13 ROR1 TXNIP WNT3

Gene list: 11733578-Figure1
Study: PMID:11733578
